Organism: Homo sapiens
Source: Enrichr library DGIdb Drug Targets 2024
Set type: protein targets of a drug or compound
Resource: https://dgidb.org/

Genes (16):
- FGFR3 (fibroblast growth factor receptor 3)
- CDK4 (cyclin dependent kinase 4)
- TP53 (tumor protein p53)
- SGK1 (serum/glucocorticoid regulated kinase 1)
- ESR1 (estrogen receptor 1)
- MAP2K1 (mitogen-activated protein kinase kinase 1)
- NRAS (NRAS proto-oncogene, GTPase)
- ERBB2 (erb-b2 receptor tyrosine kinase 2)
- FGFR1 (fibroblast growth factor receptor 1)
- ARID1A (AT-rich interaction domain 1A)
- FGFR2 (fibroblast growth factor receptor 2)
- BRAF (B-Raf proto-oncogene, serine/threonine kinase)
- HRAS (HRas proto-oncogene, GTPase)
- PIK3CA (phosphatidylinositol-4,5-bisphosphate 3-kinase catalytic subunit alpha)
- RB1 (RB transcriptional corepressor 1)
- PTEN (phosphatase and tensin homolog)

Gene list: ALPELISIB
